reticulopodium
Homo sapiens, Harmonizome dataset TISSUES Text-mining Tissue Protein Expression Evidence Scores

A filamentous pseudopodium with interconnected branches. (BRENDA Tissue and Enzyme Source Ontology, BTO_0002614)

Set type: tissue
Association: protein-tissue associations from automated text-mining of biomedical literature
Measurement: association by text-mining

Genes (8):
- POLR2A (RNA polymerase II subunit A)
- EZR (ezrin)
- MAP2 (microtubule associated protein 2)
- ACTB (actin beta)
- GAPDH (glyceraldehyde-3-phosphate dehydrogenase)
- ACTG1 (actin gamma 1)
- TNFRSF14 (TNF receptor superfamily member 14)
- ACP3 (acid phosphatase 3)
